Organism: Dictyostelium discoideum
Source: Gene Ontology annotations
Aspect: molecular function
Evidence codes: IBA biological aspect of ancestor; IEA electronic annotation

Genes annotated directly (3):
- srp19 (signal recognition particle 19 kDa subunit): enables, IEA; IBA
- srp54 (signal recognition particle 54 kDa subunit): enables, IEA; IBA
- srp72 (signal recognition particle 72 kDa subunit): enables, IEA; IBA

Genes annotated directly: enables, IEA (5):
- DDB_G0272358 (hypothetical protein)
- srp14-1 (signal recognition particle 14 kDa subunit)
- srp14-2 (signal recognition particle 14 kDa subunit)
- srp68 (signal recognition particle 68 kDa subunit)
- srp9 (signal recognition particle 9 kDa subunit)

GO term: 7S RNA binding
Binding to a 7S RNA, the RNA component of the signal recognition particle (SRP).
Identifier: GO:0008312
Parent terms: is a RNA binding
